# abnormal tail tip morphology

Organism: Mus musculus
Source: Mouse Genome Informatics, Mammalian Phenotype annotations of single-gene genotypes

any structural anomaly of the distal end of the tail

Genes whose perturbation gives this phenotype (6):
- blnt: blnt/blnt
- Eda (ectodysplasin-A): Eda<Ta>/Y PMID:13103353
- Fras1 (Fraser extracellular matrix complex subunit 1): Fras1<rdf>/Fras1<rdf> PMID:26813283
- Pnpla1 (patatin-like phospholipase domain containing 1): Pnpla1<tm1.1Fpwr>/Pnpla1<tm1.1Fpwr> PMID:27751867; Pnpla1<tm1Murm>/Pnpla1<tm1Murm> PMID:28248300
- Pt (pintail): Pt/Pt<+>; Pt/Pt
- Trp53 (transformation related protein 53): Trp53<tm1.1Manf>/Trp53<tm1.1Manf> PMID:24013501

Further genes annotated to more specific terms (24):
- Aebp2 (AE binding protein 2)
- Dock7 (dedicator of cytokinesis 7)
- Kit (Kit proto-oncogene receptor tyrosine kinase)
- Kitl (kit ligand)
- Mcoln3 (mucolipin 3)
- Mitf (melanogenesis associated transcription factor)
- Pfas (phosphoribosylformylglycinamidine synthase (FGAR amidotransferase))
- Rack1 (receptor for activated C kinase 1)
- Rgsc1091
- Rgsc1520
- Rgsc269
- Rgsc320
- Rgsc394
- Rgsc398
- Rgsc510
- Rgsc525
- Rgsc662
- Rgsc713
- Rgsc736
- Rgsc755
- Rgsc767
- Rgsc803
- Rgsc990
- Sox10 (SRY (sex determining region Y)-box 10)

Identifier: MP:0013177
Parent terms: is a abnormal tail morphology
Child terms with annotated genes: non-pigmented tail tip (24)
